# nostrin

Organism: Homo sapiens
Source: Harmonizome dataset GeneRIF Biological Term Annotations
Set type: biological term
Association: gene-biological term associations from literature-supported statements describing functions of genes
Measurement: association by literature curation

nitric oxide synthase trafficking. Nitric oxide (NO) is a potent mediator in biologic processes such as neurotransmission, inflammatory response, and vascular homeostasis. NOSTRIN binds the enzyme responsible for NO production, endothelial NO synthase (ENOS; MIM 163729), and triggers the translocation of ENOS from the plasma membrane to vesicle-like subcellular structures, thereby attenuating ENOS-dependent NO production.[supplied by OMIM, Apr 2004] (NCBI Entrez Gene Database, 115677)

Genes (6):
- PECAM1 (platelet and endothelial cell adhesion molecule 1)
- NOSTRIN (nitric oxide synthase trafficking)
- VEGFA (vascular endothelial growth factor A)
- CAV1 (caveolin 1)
- STAT3 (signal transducer and activator of transcription 3)
- NOS3 (nitric oxide synthase 3)
